GPBP1 (GC-rich promoter binding protein 1)
Homo sapiens, ChEA3 tissue library, endocrine glands

Content: genes co-expressed with the factor in samples of this tissue

Co-expressed genes (300):
MATR3 WDR33 PUM2 GPRASP1 NT5C2 MLH3 VEZT URI1 ZNF84 FNBP1L HSD17B4 JADE1 ADH5 RNF13 SLC25A42 CEP57 ZNF24 REV1 UFL1 CPE DOP1A ADD3 MARF1 EPB41L4B C2CD5
EPM2AIP1 GPRASP2 ZNF740 CGGBP1 PJA2 FNDC3A DDX17 DMTF1 CTCF ZMAT1 ZFP62 SF3B1 RNF38 VPS36 WAC ZNF680 DCAF8 ZNF514 POGZ PREPL MIA3 APH1A BCLAF1 ASAH1 ARMCX2
REEP5 ANGPTL1 FNTA HIRA CRY2 MTR RBBP6 LY75 DPY19L2 PRMT9 TOMM20 UBA5 CTNND1 ZNF518B GPR107 ZSCAN30 KCTD10 TXNL1 APMAP FAN1 TNKS ERLIN2 POLI CEP120 FAM8A1
SNX4 RORC TOP2B MATN2 RCBTB2 BICRAL RAB23 CYTH3 RPS3A GGA2 TSHR SLC25A36 GOLGB1 ZNF721 RABGAP1 GOLGA8N TG AKT2 FGFR2 TMEM123 AP1G1 ID4 ITSN2 PRDM2 CPVL
CREBZF LNX1 HTATSF1 NKTR RBMXL1 CUL3 STX12 KDR C16orf89 VPS54 TRIM2 COL23A1 THNSL1 ZSCAN18 STT3B ANKRD46 ENOSF1 CYB5D1 RIMKLB KLHDC2 PCM1 PBX1 KSR1 MBTPS1 CAPN7
IFT57 WDR19 PFKFB2 NEBL CLK4 NTRK2 USP20 PIAS1 PI4K2B RYK SULT1C2 PAN2 TAPBPL ERCC5 KLHL12 CDC27 ANXA9 ZNF148 RBL2 SLC26A4 PRR15L MRFAP1L1 RELCH LSM14A GOLGA8J
SPARCL1 DDX5 EIF4B HNRNPLL SLC4A5 MIB1 SLC20A2 TDRP SNTB1 KLHL3 ALDH1A1 MUC15 SACM1L ENSA PDIK1L TENT2 TRIB1 FBXL3 SEMA4A RNF146 RGCC EPHB6 BMP7 BEX2 TGOLN2
GOLPH3L ZFYVE9 SLC25A27 UTP14C CYTH1 RUSF1 KIT SKIC3 ADGRA3 HSP90B1 USP19 MARCHF7 ARMCX5 ZMYM4 TPT1 ZDHHC2 MYLIP CSGALNACT1 RP11-529A4.4 AIF1L SERINC1 PAFAH1B1 RALGAPB GLT8D2 SORBS2
DDX31 PPP2R5A TASOR NIPBL ABCD3 NR2C2 EPHA3 NBR1 TPMT WDR72 TM9SF2 IRF2BP2 PPP4R3B AC009237.17 AC009238.7 LRIG3 AHCYL2 CTDSP2 BRD2 RIOX2 APP SMARCA5 TDRD5 UBL3 RP11-437B10.1
ALDH9A1 IL3RA UBXN10 TRIM27 ERLEC1 VWDE WASH5P PKMP3 RFX5 CD24 ATXN7L3B SLC41A1 FHDC1 IFT140 TMEM164 KDM1B LUC7L2 PDIA3 TBL1XR1 FHIP1B HNRNPR COG3 FAR2P2 ALG10B ZNF10
FCHO2 ERO1B SLC2A10 HSD17B3 STXBP5L SNX1 SECISBP2 HOMER1 TARBP1 KCNA1 CERT1 MON2 RECQL5 AMY2B MYO15B ZNF613 LRIG1 ZNF300P1 ZNF507 PCF11 TSPOAP1 ITM2B COPZ1 RAB5A ZNF41
CCNI MAPK14 SH3BGRL2 GLT8D1 ARHGEF17 TRIM44 PBXIP1 RCOR3 ARHGAP24 SNX5 PCMTD2 DIO2 C1QTNF3 RXRB RRBP1 IYD IGIP USO1 PPP6R3 TTC41P TTC3 MTMR12 FBXO25 TMT1A C16orf96
